microRNA set: SLC25A29
Species: Homo sapiens
Database: miEAA, NPInter mature

microRNAs (40):
hsa-miR-223-3p hsa-miR-1306-3p hsa-miR-874-3p hsa-miR-139-3p hsa-miR-4259 hsa-miR-485-3p hsa-miR-548o-3p hsa-miR-1323 hsa-miR-449c-3p hsa-miR-877-3p hsa-miR-4302 hsa-miR-10b-3p hsa-miR-204-3p hsa-miR-140-3p hsa-miR-376a-3p hsa-miR-200c-3p hsa-miR-329-3p hsa-miR-200a-3p hsa-miR-3151-5p hsa-miR-612 hsa-miR-376b-3p hsa-miR-921 hsa-miR-212-5p hsa-miR-1249-3p hsa-miR-539-3p
hsa-miR-152-3p hsa-miR-211-3p hsa-miR-362-5p hsa-miR-670-5p hsa-miR-3147 hsa-miR-10a-3p hsa-miR-4303 hsa-miR-141-3p hsa-miR-4322 hsa-miR-339-5p hsa-miR-4296 hsa-miR-4265 hsa-miR-216b-5p hsa-miR-143-3p hsa-miR-4253
